# Signaling by the B Cell Receptor (BCR)

Organism: Homo sapiens
Source: Harmonizome dataset Reactome Pathways 2024
Set type: pathway
Association: protein-pathway associations from curated pathways
Measurement: association by literature curation

Genes (101):
- ADRM1 (ADRM1 26S proteasome ubiquitin receptor)
- AHCYL1 (adenosylhomocysteinase like 1)
- BCL10 (BCL10 immune signaling adaptor)
- BLK (BLK proto-oncogene, Src family tyrosine kinase)
- BLNK (B cell linker)
- BTK (Bruton tyrosine kinase)
- BTRC (beta-transducin repeat containing E3 ubiquitin protein ligase)
- CALM1 (calmodulin 1)
- CARD11 (caspase recruitment domain family member 11)
- CD19 (CD19 molecule)
- CD22 (CD22 molecule)
- CD79A (CD79a molecule)
- CD79B (CD79b molecule)
- CHUK (component of inhibitor of nuclear factor kappa B kinase complex)
- CUL1 (cullin 1)
- DAPP1 (dual adaptor of phosphotyrosine and 3-phosphoinositides 1)
- FBXW11 (F-box and WD repeat domain containing 11)
- FKBP1A (FKBP prolyl isomerase 1A)
- FYN (FYN proto-oncogene, Src family tyrosine kinase)
- GRB2 (growth factor receptor bound protein 2)
- HRAS (HRas proto-oncogene, GTPase)
- IGH (immunoglobulin heavy locus)
- IGL (immunoglobulin lambda locus)
- IGLL5 (immunoglobulin lambda like polypeptide 5)
- IKBKB (inhibitor of nuclear factor kappa B kinase subunit beta)
- IKBKG (inhibitor of nuclear factor kappa B kinase regulatory subunit gamma)
- ITPR1 (inositol 1,4,5-trisphosphate receptor type 1)
- ITPR2 (inositol 1,4,5-trisphosphate receptor type 2)
- ITPR3 (inositol 1,4,5-trisphosphate receptor type 3)
- KRAS (KRas proto-oncogene, GTPase)
- LOC102723407 (immunoglobulin heavy variable 4-38-2-like)
- LYN (LYN proto-oncogene, Src family tyrosine kinase)
- MALT1 (MALT1 paracaspase)
- MAP3K7 (mitogen-activated protein kinase kinase kinase 7)
- NCK1 (NCK adaptor protein 1)
- NFATC1 (nuclear factor of activated T cells 1)
- NFATC2 (nuclear factor of activated T cells 2)
- NFATC3 (nuclear factor of activated T cells 3)
- NFKB1 (nuclear factor kappa B subunit 1)
- NFKBIA (NFKB inhibitor alpha)
- NFKBIB (NFKB inhibitor beta)
- NFKBIE (NFKB inhibitor epsilon)
- NRAS (NRAS proto-oncogene, GTPase)
- ORAI1 (ORAI calcium release-activated calcium modulator 1)
- ORAI2 (ORAI calcium release-activated calcium modulator 2)
- PIK3AP1 (phosphoinositide-3-kinase adaptor protein 1)
- PIK3CD (phosphatidylinositol-4,5-bisphosphate 3-kinase catalytic subunit delta)
- PIK3R1 (phosphoinositide-3-kinase regulatory subunit 1)
- PLCG2 (phospholipase C gamma 2)
- PPIA (peptidylprolyl isomerase A)
- PPP3CA (protein phosphatase 3 catalytic subunit alpha)
- PPP3CB (protein phosphatase 3 catalytic subunit beta)
- PPP3R1 (protein phosphatase 3 regulatory subunit B, alpha)
- PRKCB (protein kinase C beta)
- PSMA1 (proteasome 20S subunit alpha 1)
- PSMA2 (proteasome 20S subunit alpha 2)
- PSMA3 (proteasome 20S subunit alpha 3)
- PSMA4 (proteasome 20S subunit alpha 4)
- PSMA5 (proteasome 20S subunit alpha 5)
- PSMA6 (proteasome 20S subunit alpha 6)
- PSMA7 (proteasome 20S subunit alpha 7)
- PSMB1 (proteasome 20S subunit beta 1)
- PSMB2 (proteasome 20S subunit beta 2)
- PSMB3 (proteasome 20S subunit beta 3)
- PSMB4 (proteasome 20S subunit beta 4)
- PSMB5 (proteasome 20S subunit beta 5)
- PSMB6 (proteasome 20S subunit beta 6)
- PSMB7 (proteasome 20S subunit beta 7)
- PSMC1 (proteasome 26S subunit, ATPase 1)
- PSMC2 (proteasome 26S subunit, ATPase 2)
- PSMC3 (proteasome 26S subunit, ATPase 3)
- PSMC4 (proteasome 26S subunit, ATPase 4)
- PSMC5 (proteasome 26S subunit, ATPase 5)
- PSMC6 (proteasome 26S subunit, ATPase 6)
- PSMD1 (proteasome 26S subunit, non-ATPase 1)
- PSMD11 (proteasome 26S subunit, non-ATPase 11)
- PSMD12 (proteasome 26S subunit, non-ATPase 12)
- PSMD13 (proteasome 26S subunit, non-ATPase 13)
- PSMD14 (proteasome 26S subunit, non-ATPase 14)
- PSMD2 (proteasome 26S subunit ubiquitin receptor, non-ATPase 2)
- PSMD3 (proteasome 26S subunit, non-ATPase 3)
- PSMD6 (proteasome 26S subunit, non-ATPase 6)
- PSMD7 (proteasome 26S subunit, non-ATPase 7)
- PSMD8 (proteasome 26S subunit, non-ATPase 8)
- PTPN6 (protein tyrosine phosphatase non-receptor type 6)
- RASGRP1 (RAS guanyl releasing protein 1)
- RASGRP3 (RAS guanyl releasing protein 3)
- REL (REL proto-oncogene, NF-kB subunit)
- RELA (RELA proto-oncogene, NF-kB subunit)
- RPS27A (ribosomal protein S27a)
- SEM1 (SEM1 26S proteasome subunit)
- SH3KBP1 (SH3 domain containing kinase binding protein 1)
- SKP1 (S-phase kinase associated protein 1)
- SOS1 (SOS Ras/Rac guanine nucleotide exchange factor 1)
- STIM1 (stromal interaction molecule 1)
- SYK (spleen associated tyrosine kinase)
- TRPC1 (transient receptor potential cation channel subfamily C member 1)
- UBA52 (ubiquitin A-52 residue ribosomal protein fusion product 1)
- UBB (ubiquitin B)
- UBC (ubiquitin C)
- VAV1 (vav guanine nucleotide exchange factor 1)

Link: https://reactome.org/PathwayBrowser/#/R-HSA-983705
